Organism: Mus musculus
Source: Mouse Genome Informatics, Mammalian Phenotype annotations of single-gene genotypes

Genes whose perturbation gives this phenotype (1):
- Cfap53 (cilia and flagella associated protein 53): Cfap53<em1(IMPC)Wtsi>/Cfap53<em1(IMPC)Wtsi>

Phenotype: abnormal superior mesenteric vein topology
any anomaly in the position of the superior mesenteric vein in relation to other structures
Identifier: MP:0020492
Parent terms: is a abnormal superior mesenteric vein morphology
